Organism: Homo sapiens
Source: Enrichr library Rummagene signatures
Set type: gene sets mined from supplementary tables of open-access papers
Resource: https://rummagene.com/

Labelled up (24):
- SMAD3 (SMAD family member 3)
- MSX1 (msh homeobox 1)
- POU5F1B (POU class 5 homeobox 1B)
- FOXD3 (forkhead box D3)
- EGR2 (early growth response 2)
- STAT6 (signal transducer and activator of transcription 6)
- POU1F1 (POU class 1 homeobox 1)
- MEIS1 (Meis homeobox 1)
- FOXL1 (forkhead box L1)
- NKX2-1 (NK2 homeobox 1)
- STAT1 (signal transducer and activator of transcription 1)
- DR1 (down-regulator of transcription 1)
- SOAT1 (sterol O-acyltransferase 1)
- MYB (MYB proto-oncogene, transcription factor)
- PAX8 (paired box 8)
- POU3F2 (POU class 3 homeobox 2)
- MEF2A (myocyte enhancer factor 2A)
- TAL1 (TAL bHLH transcription factor 1, erythroid differentiation factor)
- SMAD4 (SMAD family member 4)
- MAZ (MYC associated zinc finger protein)
- FOXD1 (forkhead box D1)
- PAX4 (paired box 4)
- ATF6 (activating transcription factor 6)
- POU5F1 (POU class 5 homeobox 1)

Gene list: PMC4496176-oncotarget-06-8687-s003.xls-prostate Up-Regulated-04664 Fc Epsilon RI Signaling Pathway 38
Study: PMC4496176
